Organism: Homo sapiens
Source: TFLink, small- and large-scale evidence (part 3 of 4)

Targets, continued:
KCNJ2, LEPROT, ANKMY2, PTPN18, ATL2, ENTREP3, PLXNC1, UTP15, DENND4C, SUMO2, SEPTIN9, CLDN2, THAP6, DEDD, PLXNA4, ZNF57, DLL1, CHMP3, ZNF160, HLA-DOA, C17orf107, SOX11, SH3BGRL, PCNA, RPF1,
ACTN4, CCDC116, MDH1B, NTSR2, OSCP1, REST, C14orf93, TMEM33, GOT1L1, SRPRA, ACBD4, PSMA5, TBC1D10A, EP400, CDKL1, ANKS1A, ZNF773, ZNF14, PDE4D, TAF3, CADM2, IK, PRICKLE2, OXTR, DIPK1A,
RNF170, RALBP1, OSBP, CLSTN2, CHRM5, DENND3, TLX1, RRAD, ZNF506, IPO9, MAGT1, L2HGDH, USP22, RHCE, POM121C, PARL, PELI1, EIPR1, ZCCHC12, ADAMTSL1, ABCD4, VPS45, MUC20, SIX6, ARL14,
TP53I11, RAB11FIP3, PYCR1, MSI2, LOC100505841, DQX1, FHAD1, ODAD4, SUGT1, ATRAID, KDM6B, SLC2A4RG, TRBJ2-2, DNPH1, EIF1, PCSK1, ACBD6, IRX5, BICD2, TAF1, GUCD1, ZNHIT3, HEMK2, BAZ2A, DCLK2,
OSGIN1, KIF3B, FXYD5, WDR25, CHRNB2, BRSK2, ZNF695, TXNDC16, INPP5D, PNMA2, CCND3, P3H2, SPATA9, SIX3, TERF2IP, CFAP210, TMEM238, INTS15, ARG2, HDAC9, GPSM3, NAB2, SEPTIN1, KIAA0586, MPPED1,
AFF3, ZNF639, BORCS8, SSBP1, HCFC1R1, VTN, DUSP18, ZNF117, NRP1, FSD1, CHD3, DCTN5, EMCN, KALRN, CLTA, TMED9, RSPH1, MIR1915HG, BZW1, KBTBD12, HELZ, FAF1, FANCE, RAB11FIP4, NDUFB7,
GLS2, CDC45, ARHGEF39, ANKUB1, NCLN, ZFC3H1, PDE12, CDC42SE1, USP19, NUP93, KCNN2, SLC7A4, CEP97, GSDMA, MED6, RWDD4, PCP4L1, ATRIP, PSMD12, LHCGR, STAM2, CNBD2, ZNF502, LARS1, TMEM198,
ITGA6, PDCD1LG2, ELP2, PLPP5, PIP4K2C, CFAP44, FAM221B, RRS1, CCDC191, RXRB, KIAA1328, TRIM46, LRRC61, LMO7DN, ANKRD30A, KLHL9, VMA12, TEN1, RUSC1, C2orf80, NXT1, ACACB, VWC2L, NDEL1, MBOAT7,
SREK1IP1, C19orf44, PHTF2, PHF5A, FBXL17, MAU2, PAQR8, SPACA6, ZCCHC14, TOP3A, TRDJ1, SLCO1C1, IDH1, DZIP3, SUN3, ZNF69, CD200, GRIN2B, TACR1, TAF5L, HTR4, RNF19B, HIC1, FUCA1, TNC,
SPATA33, TRAJ6, QTRT2, PHF6, FCHSD2, FASTKD5, ZNF766, DAXX, PFDN1, TDRD3, RAB27A, TMEM209, TAPT1, MACF1, ATP2B4, NDUFV3, TARDBP, RAB34, TSPAN19, RCN3, TRPC4, ELL2, ZNF254, ZNF684, DHRS3,
COIL, ART5, TSNAXIP1, USP11, GPR139, MCRIP2, CCDC97, TMEM165, ZNF724, CDH11, CEMIP, MTUS2, ULK1, VPS8, LRRC52, KLHDC8B, TRIP4, ZNF781, BACH1, RPN1, SF3A3, GCM2, MPC2, KNSTRN, CDIN1,
RC3H1, ODAD2, YWHAG, KLF3, APOLD1, ELMO2, NPM1, ASIC1, FAM193B, PTPRR, ALOX12B, BIN1, PI15, CDC40, TNFAIP8, CHD1, C1QTNF9B, UBE2J1, TNN, CADPS, JCAD, PPP2R1A, NFKB1, GATAD2B, CNNM2,
FAM229B, CXXC5, OR51H1, H2BC26, SS18L2, C1orf35, MYRIP, KIAA0930, CENPM, SLC35F3, DLX5, IL6R, LPAR1, SLC9A1, TSKU, PIMREG, SH3GL3, CENPK, IDS, PIBF1, LDHB, SEMG1, MROH8, MRPS17, RND1,
DBP, TUT4, YY1, ZSCAN30, WEE1, ZIC2, NMNAT1, NOP16, DPPA2, EIF3E, HARS1, ELOVL5, SHROOM4, C1QBP, MEN1, CA12, MARCHF8, PRRX1, PSMA6, GTF2E2, SMARCB1, RPRM, SPHK2, SLC7A6OS, FBXO34,
RUFY2, CDKN1B, LRP5, NUP58, C6orf141, ABRACL, ADAMTS5, GPX4, ECI1, FLRT3, MDH1, RPP21, CDKN2A, USP47, C10orf55, DDHD1, CH25H, OXA1L, INHBA, METAP1, IKZF4, SIX4, CTDSP1, GPR160, AACS,
KIF17, PLEKHA6, CDX1, ADCK2, SCUBE3, NHSL1, PTPA, ZNF181, ZC3H12C, ZNF300, IL11RA, BAZ1B, TINF2, ENPP1, ANKRD18A, RAG2, PALM, GFY, CHAC2, CHCHD7, EPM2A, SLC44A1, PGM2L1, TRMT10C, NRL,
COX6C, LIN28A, DNAJC19, SIN3B, TYW2, FHIP2A, SLC25A44, THAP5, CCNL2, NPHP4, BARD1, ARIH2, MFGE8, OR52N1, CXCL3, ZNF608, ANP32A, PREPL, HSPA1B, DYNLT1, BHLHA15, NHLRC2, ZNF426, CHP2, PHGDH,
ERVFRD-1, DDX39A, TRHDE, BLM, FOXP2, MMP16, CIAPIN1, PRUNE1, NIPA2, PKNOX1, URB1, SEMA3G, SNTA1, TMEM260, GTF2H1, PLEKHG5, FEZ1, LIN7C, KLK13, ADAM22, YTHDF2, NDRG2, SMS, HMGCR, EHD4,
POLR1A, ZNF580, OR4N5, WNK3, POLN, NDUFS4, CTNNBIP1, MS4A15, ZMAT5, OR13C5, PITHD1, DNMT3B, LIPE, ARL2BP, TLN2, CPB1, SSUH2, MAP3K4, OTUD3, FAM219B, RNF4, B4GALT4, MBNL3, TSLIG3C, MORN4,
ERCC5, ZNF91, KDM4A, TGFB2, KIF23, ALDH7A1, MTIF3, ATP5PD, MYO7A, WDR24, BOD1L1, POLR3B, PRRC2B, HIGD1A, SETBP1, SLC2A12, ZNF451, ANKRD40CL, MT-ND4L, ZDHHC23, SLC25A5, C1orf232, SHMT2, PPP1R2, PIP4K2A,
CHRAC1, PCDH15, SLITRK5, SETD5, CMTR2, PRKX, SPTBN4, LENG8, FREM1, ASB16, ZNF587B, NELFE, RBPMS, COASY, UBE2E1, ISL1, GPR87, CETN2, DNM1L, SFT2D3, GIMAP7, SHF, COL4A1, ALDH16A1, ZNF547,
SLC25A19, MED21, ENDOV, DOK4, VEPH1, ARHGAP1, SLC25A12, SERINC3, WNT2, FAM76B, ABCE1, TK1, GALNTL5, PRTFDC1, ZNF610, COPB2, SLC1A5, CKLF, SLC25A46, VIPR2, ELOVL4, GAPT, MAGED2, SLC49A4, POFUT1,
ZNF85, EMX1, SYNJ2BP-COX16, PYCR3, PMPCB, FGF1, VWA5B1, CDC14A, NCKIPSD, PDZD9, MTHFD2L, PSME3IP1, COL1A2, PPP1R15B, PRDX1, ZNF583, PPP4R3B, PRRC2C, UQCRC1, CDH2, NLRP2B, CHPF2, GLYCTK, PSMA2, POLE2,
NUCB2, ZNF644, GIMAP8, TMPRSS4, TAF13, TSPAN5, MAPKAP1, ETV5, MPIG6B, GJC3, ACSBG2, ZNF575, PSMC6, NBN, WASHC3, POM121, C10orf67, RPL41, SIAH1, CTSA, CCDC7, RPS6KB2, RUNX2, ZBTB44, CC2D1A,
PPP1R13B, PDHX, STARD9, SUV39H2, MSL2, COL13A1, PXDNL, TMEM59, HTRA2, CHCHD4, LMCD1, KCTD3, MED25, AFG3L2, CYP39A1, NDUFB10, TXNDC17, RUNDC1, CNOT12, CXCR6, RTBDN, ATP6V1E2, PROSER3, TFPI2, SDHB,
SNX3, NPPC, SRRM4, SPIN2B, ZCCHC17, MMEL1, HSP90AA1, AGTRAP, ZC2HC1A, SPHK1, SGCE, G3BP1, DAB2IP, COL4A2, SEMA4B, FSCN1, NOX5, STOX2, ZNF709, REXO2, ATP6V0A2, NATD1, PLEKHA7, RAP1A, MYH9,
SLC29A3, GTSF1L, NDP, PCYOX1L, NLRP12, LIN54, SV2A, CDK16, PEX39, INAFM1, ZNF782, SPAG1, PTPRA, MED15, ADAMTS10, RBBP9, CFAP70, N4BP2L2, IKBKG, H1-5, FBXO48, COMMD9, ZNF550, RIPK4, RPL8,
TTI1, SSH3, CLIP2, PAAF1, TANC1, ZBTB41, COA5, STAMBP, ZNF419, DRC10, CFAP418, CMC2, BCORL1, BCKDHB, MCTP1, CCT2, AZIN1, CCDC124, POC5, JMJD6, ZPR1, IL10RB, GATAD1, PKNOX2, RIN1,
TAMALIN, FASTKD4, TMEM11, PPT1, ELAC2, YPEL5, MPZL3, ZNF620, NRDC, ZNF281, FUT8, MKRN2, LIPM, ZNF32, EID3, SLC30A1, PCOLCE2, SETD7, ANKRD16, ZFP14, EPHX3, C1orf174, IFRD2, SENP6, PRR11,
ZHX2, SMARCA2, TRMT11, LPXN, SMC2, RAB6A, PKP1, SVOP, MTBP, ACSM3, KDM5C, CCT7, TCTN3, HENMT1, ESR2, MAP2, RPIA, SUMO1, PLEKHG2, XYLT2, CSF3, FGF9, SNAP23, PRRC2A, ADH5,
BRWD1, UPRT, RABEP2, ARAP1, ABHD17A, GCDH, KCNH1, MBTD1, TM4SF19, TYRO3, MTUS1, REPIN1, PIK3R1, TMEM26, BAALC, MRGPRD, ADRB1, DNAAF6, RNF123, RPLP2, RHBDL3, SPACA1, NFE2, CLK3, SNRNP70,
KIF6, FKBPL, SRF, TUBGCP3, RAB21, S100A2, TRAJ32, DELE1, EXOC8, ZNF341, KIF1C, RAB28, SLC25A13, MKS1, ATP13A4, ACMSD, CAMK2A, INSYN2B, TTC27, CFAP58, APCDD1L, SNCA, SLC26A6, IER5L, CLN6,
BOLA1, DGAT1, ZNF18, CHRNA4, EGLN3, SMAD1, KPNA4, DMTF1, FLRT2, ZNF33A, COG7, KRT8, NEDD8, SLC35F4, KRAS, CIART, CEP128, NASP, FTO, MOBP, SERTAD4, EPC2, TMEM44, SPSB4, ETS1,
NAPG, MEMO1, FZD8, SLC38A2, E2F3, DNAH1, NT5C, THY1, PDCD2, ZNF219, TM2D1, STK25, MID1IP1, AZIN2, COMMD3, GLIPR1, KIAA2013, PRLHR, QARS1, NECAP2, DDAH1, IL36RN, TXNDC12, POU3F4, KMT5A,
SKA1, ACTR8, LOC441493, ZNF205, ARMC8, NFYA, KL, EFNA4, IPO4, DDIT4, GTPBP4, METTL27, LUZP1, ZFYVE26, SCGB1C2, PPCS, CHCHD2, ADAM23, DUSP3, FCHSD1, GPR101, STAC, SFI1, GYPC, PLEKHO1,
GPRC5C, SYNGR4, LAMP3, CBX5, ANKRD17, ZFYVE9, OSBPL2, SLC29A2, ARID4B, AFG2B, CIMIP5, LUC7L2, PRKAR2A, PBX2, SLC7A7, EIF4H, NAA16, MMP13, ACTR6, PHIP, APAF1, EPN2, CCDC163, MRPL50, AFG2A,
MTDH, TSGA10, ABTB3, ADAT2, MINPP1, ISG15, B3GALNT2, RCN2, SMIM18, CCDC192, KATNBL1, PCM1, TAAR8, SH3TC2, SLC31A2, FADS1, DNAH2, MYL12B, NBPF26, ERV3-1, LAMB4, TMEM87B, OTOF, LPIN2, RIDA,
CHRNB1, UBR5, CYB5D1, PCF11, NEURL2, SPHKAP, HEXA, ZBTB3, CCNYL1, USHBP1, KLRC4-KLRK1, CHRD, PREX2, DNAJC11, NDUFA13, CACTIN, STIMATE-MUSTN1, PLCL1, DCAF12, RANGAP1, BORCS5, ZNF567, ARL14EPL, SACK1F, CPEB4,
SAT1, SLFN5, CCDC42, ZNF346, NTN4, GOLPH3L, EIF2S3B, TUFM, FICD, ATIC, BEX3, TCP1, USF3, CD209, PPP1R21, POLR2M, PDP1, ZNF253, OR6C1, UTS2B, SCARB2, MICAL1, RBAK-RBAKDN, LRRTM1, SLCO5A1,
BCL7C, IFT70B, PCBD1, COL24A1, MCM3AP, FANCB, PTGR3, OR6X1, MANSC4, CAMK1D, PIN1, C15orf40, HORMAD2, NUDT5, SYT17, EMC9, VSNL1, ZNF138, TSC22D1, ZNF814, PROK1, NCBP2AS2, MOXD1, WAS, ZBED8,
HBZ, SPG11, PFDN5, THOC7, TCF25, EDA2R, SLF1, LMAN2L, MAP1LC3B2, GADL1, HHEX, ST8SIA2, SYT4, CDH1, FANCC, SART3, LY75, RASGRP4, ZEB2, ORC1, GTF2E1, CCDC174, CAPNS2, ART3, NKX2-8,
TBK1, SPIN1, OSGEP, IGFL4, ZNF593, ZMYND12, KIF22, SSPN, CRAMP1, OGN, ZNF586, ZSCAN26, SBK1, PLPPR3, SLC1A3, IZUMO2, SNX5, ATG9A, NDUFAB1, PDE4B, WHR1, BORA, SLC10A4, RABIF, ZNF404,
NAXE, NBPF12, FSTL1, TNKS2, ESRP2, COG4, PRPF40B, TSPAN15, ZFP42, NR2F1, IDI1, RNF139, PDCD11, UBXN8, LRRC42, HSD17B11, ESF1, NWD1, MORN1, NFKBIE, IRF9, GALNT3, TENT5C, MTARC1, SLC4A2,
BCCIP, TTYH2, NRBP1, HHAT, PRAF2, TBC1D2B, NUP160, ZNF584, RASSF6, TTPA, SRSF6, GRAMD1A, NME6, TMA7, AIMP1, CBLB, SLCO1A2, POU4F2, AMMECR1L, SYMPK, RASGRF1, STON1, CTF1, CSF1, CHMP4A,
TTBK1, TRAPPC6B, CRTC2, SLC22A23, MS4A13, TMBIM1, HSPA2, ZNF37A, ZNF839, NCKAP5, NEK8, PIEZO2, ZNF607, PEX5L, SLC27A4, MT-ND6, ATP5MC2, MYO5B, NSUN3, UMOD, NKTR, PREB, KLHL7, DRAM1, PEBP1,
SLC12A8, KIF3A, CYP4B1, NKAPD1, HMGN4, UGT3A1, ARPIN-AP3S2, MRFAP1, CCDC80, CLINT1, USP39, SMG7, NCOA4, EVI5, BNC1, OR56A1, CTNNA3, CROT, MOB1B, RNASEH2A, COG3, NRIP1, SLC39A14, RAF1, BRD9,
RASA1, CLSTN1, VPS13A, PPM1H, NCOA5, ZC3H6, LRTOMT, PLD1, ASB3, CLXN, GPR158, LCAT, ANKRD18B, POLR3A, MTG1, UBA52, CDKN2AIP, CCNI, UBE2N, PRR14, UBAC1, HTR1E, FAM241A, OBSCN, FAM76A,
ECT2L, CCDC77, TNFAIP3, PTDSS2, RNF11, ZNF324B, VPS35L, IFRD1, DYNC2I2, RCE1, DNAH8, ZNF23, S1PR3, INIP, PLCB4, CREG1, ECE1, TACO1, ACSS1, MBIP, SETD9, GLRA2, ARSL, PLAC1, DHX29,
SHROOM2, MTHFD1, ZNF524, CDH4, CENPO, NODAL, HAS3, NECAB2, MRGPRX4, GMPPA, RAD17, ACBD3, ACAD9, CDCA8, RENBP, HOOK2, OR1N2, SUDS3, RFLNA, PGBD5, GPATCH11, MSL3, HECTD1, MAPKAPK5, PCDH8,
JAK2, SCAMP5, RPGRIP1L, ADGRV1, LRRN3, SNRPD3, ANP32B, ZNF680, SLC12A1, SNX15, ADAT3, PES1, MRTFB, PCDHB1, EPHA10, RHOC, FGL1, TEDC2, PRIM2, PLSCR4, RAB33B, RABGAP1L, SAMD4B, DHDH, ZNF799,
ATP6V0A1, FOXRED1, ALDH2, TENT4B, LYSMD3, ARHGAP28, RFT1, VILL, NEXMIF, USP20, JMJD1C, PSMB9, CRISP2, ALPL, RUNDC3B, HAUS8, HNMT, PCDHA8, GLOD4, SLC19A3, TINAGL1, TRIM11, IFT38, MAML2, TOB2,
F8, IFT20, MTSS2, DPM3, UFC1, TTLL13, PGGHG, MEX3D, GRHL3, AKR1A1, FBXO11, ACER3, CISD2, SHC3, ZNF382, PALS1, MAML1, FASTKD3, NPY1R, PSRC1, ZNF730, ACOX3, NYAP2, EIF4G2, PHOSPHO2,
UROS, PEA15, MIDEAS, C11orf68, SEMA3E, HES4, FBXL18, ABCF1, NARF, BPNT1, NAV2, KDM4B, C1QTNF6, HDAC8, HCRT, GABRE, MED30, GJB3, AP1S1, CCNB1IP1, KLHL24, DNAH14, FAM222B, ETF1, DPEP1,
CDH5, PATZ1, LRRC41, KLHDC10, C3orf70, MAP1LC3B, FERMT2, UQCC2, SH3BP5, NUBP1, PSMC3, P2RY1, NPEPL1, NDUFA11, AGAP2, CS, UBC, DDX24, LSAMP, CDK12, CAV2, CISH, SRSF4, BTG1, COLEC12,
CCDC169, CTDSP2, NAA35, SF3A1, CCZ1B, PNPO, DOK6, RPS6KL1, RAB11B, ZNF763, EDN3, SUPT7L, SIRT1, PRDM8, B4GALT5, TLR4, MPZL1, MKRN3, ZCWPW2, NUCKS1, ZMYND8, GIN1, MVK, NSMCE1, RSRP1,
CELF3, FKBP9, GDAP1, RAD23A, PRRG2, KDM4D, TRPV3, NSD3, THEMIS, MSI1, GPN3, JAGN1, PAXBP1, SLC16A6, ATXN7L2, TUSC3, GALNT10, MEIS3, NDUFAF6, FBLL1, CHP1, GZMB, BCO1, MAFA, ADTRP,
SRP54, ZNF665, SLC30A4, CDH13, TBC1D5, VMA22, RFC4, SERAC1, USP44, TTC1, PIK3C2A, IGBP1, DKFZp434P228, EDA, EFNB2, SCLY, LDLRAP1, NINL, CHURC1, CSNK1A1L, GEMIN8, LHX1, LYRM4, PITRM1, ZNF664,
KCNN1, TCF19, VPS36, CYP11A1, TRAV29DV5, CCDC83, BCL11A, OTUD7B, ADGRA2, KRABD2, SRSF2, TSEN15, ERF, IRGQ, ECEL1, DAZAP1, TAF11, GTF2H5, HS3ST1, IMPA2, ST8SIA4, FRMD4A, ALPK1, SYNM, XIRP2,
SEMA4G, RBM22, CEP104, DCAF15, CAVIN3, SH3BGRL3, FCHO1, VLDLR, HRK, ING2, AP3S2, ZNF587, TRAJ12, RNF168, METTL9, EFCAB8, IFIT1, GET4, PRKCB, LASP1, SIN3A, MAT2B, ATG101, PRR13, EIF6,
NUP107, ANGPT4, DYNC2H1, CDK5RAP3, TREM2, KLHL23, TCHP, AAAS, MST1R, ATF4, ATRX, OVOL2, CYP7B1, FSTL5, MAF1, SAMD10, ZNF804A, TTC19, MCTS1, AIG1, LAMTOR5, SELENOF, ANKDD1B, STK33, ZNF670,
KIF5A, GEMIN7, PPP1R3G, COL4A5, IGFBP6, RAB18, BRMS1L, GRHL2, GYG1, CDC25B, RPL36A-HNRNPH2, HJURP, NEUROG1, ZNF296, IGFBP3, EEF1AKMT4-ECE2, GTPBP6, PIGF, MBOAT2, FABP1, CCDC27, CSRNP1, FAAP20, NID2, TRGV9,
NUDT9, DNAJC14, POLE3, EMP3, RYR3, TRAJ7, TBXT, DDB1, FOXM1, ZNF707, TXN, ZNF569, CHM, MRPS22, FAM209A, CLEC12A, REP15, STX8, APH1A, MS4A8, TSSK6, SFN, SAR1B, SVBP, CEP20,
GCA, CBX1, SLC12A5, H2BC18, PDZRN3, TRIB2, F5, GSK3B, NOTCH1, MAFK, ZNF304, ANKFY1, MRNIP, SUCO, MAIP1, ABCG1, ESRRA, ZNF462, HEXIM2, CNTNAP2, DDX27, ZMPSTE24, NPL, UNC80, KMT2A,
KLK7, C8orf58, UBALD1, EDEM2, RBBP4, RALY, KLK10, UTP18, C2orf76, TCEA3, RIC8B, DHTKD1, NUCB1, APLN, CLASP1, BRD10, ALG8, DLX2, CSPP1, CACNG2, ATP5MG, MAD1L1, ANKRD24, RGS7BP, PLTP,
MEF2D, MMP3, DDR1, RHEB, BTN2A2, TCEA2, ANAPC1, PSMB1, MZT1, JAK1, MARVELD3, FH, DYM, SEZ6, SOST, LAPTM4A, CHMP4B, USP8, RPA3, VEGFD, UBE2D1, FMO4, UPK1B, PALLD, SEC11A,
PHF1, LYRM7, RMND1, FBXL19, GID8, PTCHD1, RANBP3, FAHD1, ADGRB3, INSR, ARRB2, RAB40B, MAD2L2, TACC3, BIVM, ETFDH, FTCD, IGSF10, UQCRH, KDM4F, LRWD1, NFKBIZ, PHAF1, TMEM95, RRP1B,
MAGI3, WNT9B, GLDC, CFH, IFT57, MORC1, TNFRSF21, CABCOCO1, PIK3CA, KLHL2, CFAP68, PTPRN, SLC46A1, UQCC4, ZNF230, SOD2, MON2, EHD2, QPCT, TFDP2, SOX5, FADD, GSTZ1, DDX47, EFCAB14,
ELAPOR2, RALGAPB, RNF19A, PFKFB2, SCO1, TEX2, ZNF846, RUSF1, CHRNA1, ITPKB, CRYGA, H1-2, FBN3, LONP2, LRRC17, ENAH, ST18, CCDC12, ZBTB48, ATP6V1E1, PHF7, GCC1, PARP6, ASPA, GPR22,
SH2D3A, DOCK5, ADGRL3, SMARCAD1, WWOX, HDGFL2, CD36, PNKD, CFAP95, CAMTA2, OR51I2, ATF7IP, SPAG17, UBTD2, NPM2, POU2F2, CCDC179, LRRTM4, KRT32, IFITM5, GLI3, KLHL25, GAS2L3, ACAT2, SPATC1L,
TGIF2, WDR74, SLFN13, H2AZ2, KIAA1191, ASXL2, DUSP19, ACSM1, C17orf100, ATL1, CAPS2, THOC5, EFHB, ZMIZ1, SMIM7, OXNAD1, MAX, ANGEL2, BIN3, COL4A6, GNAI3, CLDN6, DUSP11, IST1, RPL7L1,
SMC1A, REEP4, KLHL21, MTHFD1L, SAMD4A, TCP11L2, CISD3, ACTB, ARV1, RIPK2, NEIL2, NENF, MFAP1, TNIP2, C10orf53, PKIB, PTMA, ANKK1, SLC47A1, ASAH1, ZNF200, RBM3, HIF1A, MAP2K3, DNAJA1,
CCDC92, COA8, RPA2, ASB4, F11R, IFI44L, GRIK4, TBC1D30, CRADD, FGFR1OP2, PER1, DMAC2L, FOXP4, GPATCH3, WBP2, PIM3, MGAT1, IMP4, WNT6, TNRC6A, RPS24, PPP2R2A, RRN3, CRABP2, PCDHB7,
GLO1, PDCD6IP, GIT1, TXNIP, PPFIBP1, ENG, PCDHGC5, RNF216, SCN8A, ABR, DBT, HLA-DQB2, MRPS24, TRAJ43, MIS12, TMEM107, HIF3A, DMGDH, UQCC6, ACAA1, PPP1R7, SDF2L1, CNOT6, STXBP3, LAMP2,
RASSF10, DYRK2, ZNF609, RDH14, SNUPN, EMC3, ZNF335, ELF4, ZNF784, DCLRE1A, AK7, FAN1, FNDC4, CFAP97, LRRC43, H2BC17, KRT15, PUF60, RTRAF, HIBCH, AKAP13, KRTAP4-12, ABCC9, CDH7, RASAL2,
TMEM233, ZNF264, CMIP, GPD1, ZNF100, PDE3A, CPSF4, ASZ1, PYURF, SRP19, WBP1, CLCN3, ARHGAP10, DUS3L, TSEN2, ALG3, PLXNB2, NDUFB3, GUCA2A, CXADR, MAPK8, GOLPH3, MLST8, ACSBG1, DPH6,
STMN4, ZNF648, KCTD21, SLC24A4, OR52K2, LRRC28, LTBP2, HAUS6, GRXCR2, ORMDL2, ZBTB7B, REC8, NDRG1, HJV, DEMA1, BKGD, CDK2AP1, CUL9, SET, PAX2, YAE1, APC2, SMYD5, PKD1L2, ZNF570,
SUV39H1, KAT7, RBBP7, ARID4A, FBXO47, BICRAL, SLC20A1, ZC3H10, ZNF45, BUB1B, HDAC4, HIVEP3, TMEM97, NBDY, HSP90AB1, MRPS18A, TRIM56, HPS6, TMEM167A, OR4D2, SNRPB2, IGFLR1, POU1F1, IGF1, PWWP3A,
EXD2, ASB8, IL17RC, FBXL8, RARS2, CAGE1, KCTD17, FZD4, SLBP, SPCS1, ADISSP, GAMT, SRGAP3, SLC61A1, PKN2, LRRD1, ZFP69, GXYLT2, SAMD14, SYT7, TM6SF2, EIF2B1, SEC14L1, POLI, C2orf69,
TIMM22, ZPBP2, PPP4C, ERGIC1, CCDC175, FTSJ1, TRARG1, BRD8, HLCS, SGF29, KLHL14, ITGAE, CCDC13, SLC35E4, HMGN5, RNF169, DOLPP1, EDF1, MANSC1, FMNL2, MYL12A, P4HTM, LRP3, ZGRF1, EN2,
EIF3H, MIB2, CDC42BPA, GFRA1, HYCC1, CBR4, KATNA1, SCN4B, TOR1AIP2, COL2A1, BASP1, SGMS2, SCFD1, FFAR1, IKZF5, MAP3K3, NDUFA9, TMEM178A, MYO1F, SRP9, IRX2-DT, INTS5, MDP1, UBR4, ABTB2,
SIL1, YARS2, CXCL13, TRAM1, WBP4, ZMAT4, CCDC18, WARS1, EPS15, IL17RD, CLIC1, NPRL2, DIPK1B, TSPAN18, SLC41A2, ZNF17, ZBTB43, SLC38A1, TIMM17B, PARP1, ELAPOR1, ZBTB35, TMEM109, RPL19, ZNF655,
C12orf71, VASP, NUDCD3, HMGB3, ATAD3A, RPL35, GBE1, TCTA, TRAJ61, JMY, PARD6B, POLR3K, SMARCD3, FYRD1, CAMKMT, SECISBP2L, MARCKS, RAD18, LATS1, RALGDS, IQCJ, XBP1, RRAS, CCDC60, GPRC5B,
ASTE1, MROH2A, WDR5B, JAZF1, PHOSPHO1, PRSS16, MT-CYB, LAMP1, UBTD1, FABP5, ZFAND1, MFAP5, BTN3A2, TAGLN2, MYNN, GNS, CPA5, TIPIN, USH1C, SRGAP1, RNFT1, PSORS1C2, MRM2, DHRS4L2, STK40,
LTBP1, ZNF488, RGL3, EFEMP2, SCAMP3, PAK1IP1, HAUS2, PDXK, KAT8, CNIH3, NKX2-5, ZNF517, METTL15, CLIC4, TMEM131, IFNK, ORC4, PRLR, MIX23, ANO6, SCMH1, ARHGAP32, C1orf226, SPAG9, CRAT,
WDR91, ESYT1, C1orf105, CDK17, DLG3, NPFF, C17orf67, UTRN, SH2B1, EIF1AD, WDR83, LIFR, TSLIG3A, TAS1R1, CCDC183, BRF2, ZNF418, CSDE1, CLDN1, PBRM1, NEMP2, DSCAML1, GNL1, CACHD1, MCM9,
LOC645967, NR2E1, ZBTB9, RPL6, VMAC, GLIS3, PABPC1, RNF125, CASP9, ADAMTSL3, RALGPS1, MED22, ETV4, TTLL1, UBE4A, OXSR1, ZFAND2B, NMRAL1, TGM5, AKR7A2, LHPP, PDE6D, MATCAP1, TRAJ24, CFAP298,
HYDIN, HS3ST3A1, GALNT13, COX14, OR10G9, GLUL, MTCL2, TDP1, NDUFB5, C3AR1, BUB1, FREM2, TIMM29, FBXO15, CHST14, NQO2, TP53RK, TMC8, TRAJ23, WDR89, GOLGA2, CDK1, THAP4, LEAP2, MMP23B,
RIF1, FIGN, HNRNPH1, GRAP2, HES2, CEP250, ZNF121, CIRBP, TOP2B, TRPM3, CTNNAL1, NCKAP1L, ITFG1, KTI12, TMPRSS7, HES6, METTL14, GSTO1, MMP24OS, NELFCD, B4GAT1, TUBGCP6, CCDC102B, NUDCD1, SLC25A3,
ENTREP1, PLAGL2, MYF5, MTRR, LEPR, DNAI7, TIMP1, NUDT4, FAM24B, POLR3H, SUCLA2, LZTR1, ODC1, NFATC2, MPHOSPH8, TCEA1, RAB19, MYORG, TEX9, SELENBP1, PPP1R14B, CEP95, CDC42EP4, NAT16, TRA2A,
C1QTNF3, PRR15, PELP1, NRTN, SMIM14, H2AC14, WNT5B, ANKRD12, SNX13, AKTIP, ITPRIP, IL20RA, PSME2, KMT5C, ZSCAN22, MAEA, ENDOU, LCK, THSD7A, WDR6, PSMB6, POP4, ZNF572, TM9SF1, EPHA7,
ANO10, CIMAP1B, MCUR1, STAT6, OCIAD2, LINC02693, SNAP25, RPH3AL, ZFX, CDK13, PAPLN, RBIS, ZNF615, RUMY1, ASL, ERLEC1, ZNF384, TGOLN2, BEST3, DXO, MYG1, DDX60L, ERICH6B, KIF12, PTPN13,
AMPD3, MAT1A, MESD, NEK5, SNRPD1, BUD13, ARHGAP25, WASHC4, COL14A1, ERBB3, ALKBH3, TNRC18, CLHC1, GORAB, ZNF497, CDKL4, BCL6B, IL5RA, KNTC1, FAR1, IPO8, PER3, RBM10, RNH1, PCDHGB5,
SORCS1, TIMM8A, BCLAF1, PWP1, ADNP2, ZFYVE21, IFT140, GALR1, SMARCA5, TENM3, NELFA, SAV1, UBE2E3, ZNF562, NOB1, CNPY2, COPA, TSC1, MKX, NUP37, DDB2, SNX17, FNTA, H2BC15, ZBTB1,
XRCC3, MACROH2A2, LHFPL1, RAB11FIP2, SUPT4H1, METTL25, PIKFYVE, SLC36A1, FAM53C, LCMT2, RNF180, SACK1B, SCFD2, CPVL, NCOA3, TRIP10, CD81, COL26A1, LRP4, CPEB2, CCDC107, ANO1, FMO5, UXS1, KIF2B,
KCNH8, SP7, VWC2, CAT, PEAK1, WDR46, HSBP1, SIGLEC9, COX5B, TBX10, SLC35D1, LMNA, CDKN2C, TMCC2, KIF4B, RP2, SIPA1L2, PEX14, MZT2A, BRINP3, SYNJ1, AXIN2, THAP10, CALHM5, SPMIP3,
TIMP3, ZSCAN23, COXFA4, C2CD2, RAD54B, SLC10A3, LRRC57, HSPBP1, GDPD1, ANGPT1, HERC3, AFF4, PDGFC, RFX4, ZNF555, CCL2, PUDP, PCNX1, RSPH3, NADK2, BCAN, SAP30, WTAP, NUAK2, NUFIP1,
TRMT61B, MRPS14, CDO1, TMEM53, BCKDHA, PPM1N, HERC4, ELOC, DNAJC17, PPHLN1, RAET1G, ATAD2B, SHISA5, MCCC1, SWI5, GDF11, PUS1, TVP23B, DYRK3, MRPS15, SLC10A7, OR6Y1, GABARAPL1, TRIM54, SF3B5,
MAGEB1, PPP1R3F, TMEM60, FAM187A, RDX, KCNK5, DECR1, PIP5K1C, RBM12, UCP2, TENM2, TYSND1, SLC52A3, ABHD16A, TSACC, TMEM41A, CIMIP2A, ACOT8, PATL2, ZFPL1, ZNF844, MORC4, KXD1, DYDC1, MON1B,
C1orf198, GINS1, MIER1, IL15, RNASEL, EFNB1, IGKV2-30, ZFP30, ZNF326, PROKR1, C4orf51, FAM161B, CASP3, CHAT, LIPG, NIPSNAP2, PADI2, TGM6, SPMIP2, MAF, BBS10, PDCD6, NTS, NDUFAF4, TMEM267,
TTI2, WDR75, RBM28, WDR86, TRAJ26, RPGR, ZNF250, UTP14A, PKD1L1, BTF3L4, TRPC4AP, EEF1AKMT4, AGBL3, PTPMT1, CD300LB, ADAM8, PIGT, CLPP, CAP2, MICOS13, TMEM87A, A2ML1, TSC22D2, GIMAP4, CTNNB1,
BSX, NCBP2L, RANBP10, BIRC3, ZNF395, PMFBP1, BTBD10, PROZ, AKT2, MRPL18, GPER1, MAPK7, EEF1E1, KCNS3, C4orf46, MYOM3, BMS1, IMMT, ADORA1, DHRS4, NBR1, OTX2, XK, FAM32A, AUTS2,
COL5A2, RFTN2, PDIA3, TPGS2, NCOA1, PLEKHG7, ZNF625, ZNF813, INTS6L, RASL12, KBTBD8, ZNF582, PLK1, CDK11B, NAF1, DNAJA3, MAPRE2, LEMD1, BCL2L10, TSEN54, GDF6, ANKIB1, ZNF577, GABRP, CCNL1,
MLLT10, IMP3, TRAV36DV7, IFI16, TEAD4, TPD52L1, ZNF428, IQSEC2, LRRC45, LCLAT1, ABITRAM, C1orf52, MRPL55, ENOX2, USP5, TMEM43, HDHD5, SMARCE1, SMIM28, ATP6V0E1, FBXW8, KBTBD6, FAP, PFKFB3, ERICH5,
PCSK9, HSPE1-MOB4, UBE2W, PUM3, GEMIN6, TRUB2, BBS2, GUCY1A1, LRFN3, ZNF703, PDGFD, NSUN2, DRC8, ZNF397, ZNF302, UBIAD1, DNAJC8, SDHAF4, COG1, RGMA, PARP16, PRCD, TUBB2A, SOX6, CDK11A,
OCSTAMP, SURF6, PALMD, PRRT1, HNRNPAB, PSMD10, MRPL47, CILK1, AFAP1L1, SH3BP1, RPL31, USP1, MIGA1, MATR3, VAV3, GGH, RAB7A, ELAC1, TNPO3, TRUB1, CELF2, SPMAP2L, GLYATL2, HOXA4, SHQ1,
SNX4, HIBADH, TTC17, C12orf57, SLC17A5, TRAPPC8, ZDHHC22, VAMP3, COL1A1, CRELD2, ADRA1A, PLEKHM3, HPS3, SRSF7, RPS7, MTCH1, FKBP4, CCDC198, PPP1R13L, POLR3E, TTC31, HYAL3, MAP2K6, MRPL49, XPC,
MOB1A, GAR1, TAF1C, CTNNA2, PARM1, GIPC2, OR6A2, MEST, TOX, CFHR5, RPL37, LAMC1, NACC1, SAXO6, EIF2AK3, ANKRD27, TRAV23DV6, RPL22L1, INTS10, DIRAS2, SSR3, PGP, SLC2A4, OTUD4, TMEM69,
ZNF321P, NFXL1, SRD5A1, C1orf159, CCDC51, GALNT16, MAP1LC3C, ATF7, ALDH6A1, PLPP6, ACADVL, UNC50, BRIX1, CAP1, RAD54L, AKR1D1, RPL36A, FHDC1, COA3, IGF2BP1, EBF1, STARD4, ADORA2A, IQCB1, ZNF256,
PPWD1, AARSD1, ZNF624, GREB1, ASPH, NUP188, PBK, GAD1, ST3GAL5, TMSB4X, SYK, SMIM5, MLH1, ARMCX5, SAC3D1, PLD2, SHROOM3, CD101, SMDT1, ZSWIM9, FAM133A, EIF4A2, NONO, BAIAP2L1, ELMOD3,
TRAJ17, PCNX2, LEMD3, AVPR1B, MACROH2A1, PPP1R12B, SNRPC, CNTN2, SLC25A24, EIF2S3, C11orf65, UFSP1, MED24, INTS1, MAP1S, FOSL2, CSNK2B, TMX4, SLC22A4, FAM162A, KNL1, H2AC25, PALB2, TMEM129, NHS,
ZNF487, CAPN2, TOPBP1, LYPD5, MRPL46, OPHN1, TSLP, SLC6A15, PRDX5, PCDHA4, TCTN1, CDKN3, ZNF614, CREBZF, PCBP4, ZNF225, SEC61B, RPL24, GDNF, UFL1, IL2, LGALS12, MYSM1, SLC60A2, TARBP2,
NR2F2, TP53INP2, SACK1A, INO80D, VEGFA, SP3, NOXRED1, BBS4, DYNC1I2, BARHL1, EDRF1, SLC4A5, NDUFA8, MAPK8IP1, ZSCAN16, ACVR1, SDC1, NDUFS8, NCALD, SLC25A11, FASTKD1, MBD2, FOXQ1, STT3A, CERT1,
MED28, ZNF879, DET1, SCGB3A2, CIAO2B, PSMB5, PGGT1B, UBE2V1, CAPG, TMEM51, CTCF, TBC1D22B, RBMX2, GSTK1, TOMM34, OGFR, PCED1B, CLGN, CARD8, RAD9A, H3-3A, DHRS13, UCHL3, BEX2, STAT5B,
VAC14, TIMM17A, ETAA1, IDO2, C3orf49, CDK6, ARPC4-TTLL3, GPAT4, BCL2L2, DNM3, NET1, TCF7L2, STX10, ZNF843, KITLG, BCL9L, HMCN1, HAUS3, NUDT1, NIPA1, GTF3C5, PLXND1, STX16, GP9, SUSD6,
OAT, KRT6A, TNIP3, RRBP1, ZKSCAN4, UHMK1, CAD, DUSP7, LMBRD2, PROCR, SEMA4C, VAMP4, DEFB134, CCDC85A, SHISA6, HAUS5, ANGPTL5, EXD1, PRMT3, MRM1, C6orf120, CCL26, CFAP91, CARMIL1, ING4,
DNMT1, INPP5F, TUBA1C, COMMD2, SERTM2, RRAGC, GPAT3, NDUFB6, ERCC2, RUVBL1, TCAIM, ZNF10, MOK, PML, PLEKHA2, NAA15, RPL22, ROPN1L, NDFIP2, ZNF793, FIBP, TLE4, MORF4L2, CDH20, EPSTI1,
TDRD9, CKAP2, SYNJ2BP, KRT24, MED16, ASF1B, GRAMD1B, RUFY3, PEX12, ODAD1, RPL12, PTK7, SSR2, CALR, PSMA3, INTU, CES2, KIF9, SMC5, KIFC2, SMAD6, MYCBP2, GET1, DHDDS, UBR2,
OSR2, ATOSB, LCE2A, BCL2L14, SDHD, ACKR2, GCHFR, KIF26A, UBN2, HIP1R, WRAP73, NAGK, FOXB1, ZFTRAF1, PAX6, NOP9, ARL6IP1, OLFML1, DCDC2C, EDEM3, PAX3, TSPAN31, CEPT1, ZNF678, SH3PXD2A,
FTSJ3, VTI1B, RBM15, ENC1, GPA33, PLCXD2, CD24, TTLL7, LRRC7, NUP98, SCAF1, RANBP2, RPUSD2, HOXB5, PROCA1, GRK2, STRN3, CNTN4, DYNC2I1, NDUFAF5, OAS3, HACD1, BHLHE41, DGKA, FAT3,
STK24, HOXB1, SPTB, CREB3L1, ITGB1BP1, ADAMTS4, ZSCAN2, AVPI1, P3H3, ANTXRL, ENKUR, NMUR2, NRAS, ZSCAN21, TRIP12, PLCB1, DYRK1B, ZNF599, CLP1, SLC16A5, EIF3A, USP35, PGAM2, MAP3K11, KDM1A,
SRRM3, PPP1CB, HAUS4, FNDC1, ST20, ZNF574, GTPBP2, SPINT2, TREX1, TOMM6, CDNF, IFI27L2, EXOC7, STMN1, SFXN1, UROD, SORBS1, TFEB, RGL2, SETD1A, CLASP2, ZSCAN12, TF, PNMA8A, ARTN,
NF2, MLLT3, MRPL44, SEL1L3, ETV3L, CALML4, SESN3, EGFL8, ZNF436, LRP2, SPZ1, GJB4, SEMA4A, SIX2, WARS2, ARHGAP5, SP8, RBM26, TPM4, CLDN7, SETDB2, PDE1A, WDR7, KCND2, ZIC4,
THOC1, SGTA, PDCD7, PCBP3, NUDT15, ZNF311, EEF1D, AP4M1, YWHAZ, BAX, ARFGEF1, PCBD2, MCRIP1, TCOF1, PRIM1, TPH2, SDAD1, RAMAC, PCDHB16, TMEM102, DES, CCDC88A, GATA6, OTOG, IP6K2,
SMC6, ARL4A, ZNRF1, KCNH7, ZNF385D, RGS8, WDCP, TAS2R8, TKT, CCNB1, ELF3, DPY19L4, IQCJ-SCHIP1, PPT2, RNF144B, CEMP1, FNIP1, HS1BP3, NAT1, GOT1, FBXL20, TIMP4, RERGL, TOR3A, TBC1D13

Transcription factor: SOX2 (SRY-box transcription factor 2)
